# csf1r

Organism: Homo sapiens
Source: Harmonizome dataset GeneRIF Biological Term Annotations
Set type: biological term
Association: gene-biological term associations from literature-supported statements describing functions of genes
Measurement: association by literature curation

colony stimulating factor 1 receptor. The protein encoded by this gene is the receptor for colony stimulating factor 1, a cytokine which controls the production, differentiation, and function of macrophages. This receptor mediates most if not all of the biological effects of this cytokine. Ligand binding activates the receptor kinase through a process of oligomerization and transphosphorylation. The encoded protein is a tyrosine kinase transmembrane receptor and member of the CSF1/PDGF receptor family of tyrosine-protein kinases. Mutations in this gene have been associated with a predisposition to myeloid malignancy. The first intron of this gene contains a transcriptionally inactive ribosomal protein L7 processed pseudogene oriented in the opposite direction. Alternative splicing results in multiple transcript variants. [provided by RefSeq, Dec 2013] (NCBI Entrez Gene Database, 1436)

Genes (9):
- SRC (SRC proto-oncogene, non-receptor tyrosine kinase)
- CD68 (CD68 molecule)
- CSF1R (colony stimulating factor 1 receptor)
- SPDEF (SAM pointed domain containing ETS transcription factor)
- CSF1 (colony stimulating factor 1)
- IL34 (interleukin 34)
- RBM6 (RNA binding motif protein 6)
- KIT (KIT proto-oncogene, receptor tyrosine kinase)
- TERT (telomerase reverse transcriptase)
